Transcription factor: HSF4 (heat shock transcription factor 4)
Species: Homo sapiens
Database: ChEA3 tissue library, heart
Content: genes co-expressed with the factor in samples of this tissue

Co-expressed genes (300):
HHATL, ECHDC2, PTGDS, CBX7, SGCA, SLC25A28, CIMAP1B, SCN1B, MTMR9LP, CRYM, TPCN1, TNFSF12, ABTB1, PLA2G5, SLC27A1, PNPLA7, GSN, DPT, AQP7, SMTN, HLA-DMA, NFE2L1, ALS2CL, RSAD1, ADSS1,
SH3RF2, FBXW4, COX6A2, TAFAZZIN, NDUFB10, SGCG, TAPBPL, FN3K, CPLX1, ZDHHC11B, C6orf136, PEBP1, ASB10, NDUFC1, PEBP4, MLPH, TMEM205, BCL2L2, TBC1D17, ARHGAP27, SERPINB6, TMEM273, SLC25A11, PNPLA2, HLA-DPA1,
NFS1, UBE2D4, COX4I1, NHERF2, SIRT2, VAMP2, PPP1R13L, NDUFA8, TRIM54, ARMH3, LYNX1, ASIC3, RILPL1, PHYH, SCN4B, ACSS1, LCNL1, MAFK, SDHA, SDHB, FAM50B, LTBP4, NDUFA10, BSG, TDRD10,
FXYD1, VEGFB, ECHS1, TMEM109, CDK18, CD74, EIF4EBP3, C3orf18, RPL3L, BCS1L, TMEM120A, ADI1, HAX1, TMEM204, PILRB, HLA-DRA, S100A1, PCOLCE2, CMC4, TMEM143, NRN1, GOT2, SYNPO, LDHD, CPT1B,
COX14, CKM, SLC25A4, TNS2, EZH1, GNG7, MPC1, TCAP, SIRT3, LCAT, POLR3GL, C11orf21, CRY2, PERM1, NDUFB9, EEF1A2, CHCHD10, MRPL24, CNNM4, GNB3, LRRC20, UCKL1, PARP10, MARCHF2, NDUFA12,
ATP5PO, ECI2, NDUFS2, DYNLL2, HDAC11, MSRB2, ACO2, HLA-DPB1, DDO, NR0B2, SUCLG1, RP11-397E7.4, PLPP7, NUDT8, CA4, PTP4A3, BABAM2, ACSS2, WDR45, MYH14, ANAPC16, MLX, COQ6, BDH1, MGLL,
LHFPL6, COPS5, CLEC3B, HIBADH, NOL3, ATP5ME, GPT, LGALS3BP, CHRD, PMP22, NDUFB8, RASSF4, TTYH2, IVD, SURF1, MAN2C1, AKAP1, SDR39U1, ATP5IF1, DBNDD2, SPRYD3, CBFA2T3, GOT1, MOB3C, TMEM126A,
ATPAF1, EIF1B, MRPS18B, TOMM40L, DBI, IGIP, EIF3K, BLCAP, LIMS2, GPIHBP1, MYZAP, RILP, TUBA8, ENTPD6, BTNL9, ATP1A3, HSPB8, MSRA, C19orf18, TAMALIN, MRPL16, RGCC, DELE1, CUEDC1, DLL1,
HINT2, NENF, USF2, TMPRSS5, CKMT2, RGN, SUCLG2, COX5A, SGSM1, SLC8B1, NDUFB4, THRA, DCXR, INPP5K, EFHD1, C1orf115, HLA-E, CYTH1, RNASE1, FNDC5, MAP1LC3A, PACSIN3, FOXO4, CRYL1, GIMAP7,
NDUFS8, LYRM9, SLC4A3, LIN7B, GATB, NDUFV1, GIMAP1-GIMAP5, TNNI3, ITGA7, UBE2QL1, MACROD1, DLST, COQ3, TNFRSF25, CRAT, PDHA1, PHF1, ULK3, UBE2B, TNFRSF14, ECH1, NDUFA13, IFNGR1, NDUFAB1, TIMMDC1,
CRYAB, SEMA3B, ATP5PF, FABP3, ECSIT, TIMM21, IDH3G, CAV3, TOM1L2, ME3, MDH2, MRPL41, CHKB-CPT1B, PRKACA, CYC1, UQCRFS1, SLC12A7, HACL2, AGPAT2, FCRL6, MT-CYB, VDAC1, NDUFA11, CLYBL, GSDMD,
RASGRP2, MEF2D, HOOK2, ACAD8, RP11-5A19.5, CHPT1, MYH7B, HTRA3, FUNDC2, MAF1, SPTBN4, ABLIM3, CST3, PPP1R12C, HEYL, PILRA, HADHB, HIGD1B, RAMP3, AQP1, ADHFE1, SPG7, TLE5, URGCP, GALNT16
